Organism: Homo sapiens
Source: Alliance of Genome Resources disease annotations
Evidence codes: IAGP association of genotype and phenotype; IDA direct assay; IEA electronic annotation; IEP expression pattern; IMP mutant phenotype

Associated genes (16):
- TRIP13 (thyroid hormone receptor interactor 13): implicated via orthology, IEA based on PCH2 (Sce)
- LEFTY2 (left-right determination factor 2): marker, IEP PMID:10902804
- METTL3 (methyltransferase 3, N6-adenosine-methyltransferase complex catalytic subunit): implicated via orthology, IEA based on mettl3 (Dre)
- CDKN1B (cyclin dependent kinase inhibitor 1B): implicated via orthology, IEA based on Cdkn1b (Rno)
- BRCA2 (BRCA2 DNA repair associated): implicated via orthology, IEA based on Brca2 (Rno)
- HSP90AB1 (heat shock protein 90 alpha family class B member 1): implicated, IDA PMID:19022436
- CDC23 (cell division cycle 23): implicated via orthology, IEA based on Cdc23 (Mmu)
- ESR2 (estrogen receptor 2): implicated via orthology, IEA based on Esr2 (Rno)
- CSF1R (colony stimulating factor 1 receptor): implicated via orthology, IEA based on Csf1r (Rno)
- MOS (MOS proto-oncogene, serine/threonine kinase): implicated, IAGP PMID:34779126
- HSPA5 (heat shock protein family A (Hsp70) member 5): implicated, IMP PMID:22143970
- GSTM1 (glutathione S-transferase mu 1): implicated, IAGP PMID:25010410
- ATM (ATM serine/threonine kinase): implicated via orthology, IEA based on Atm (Rno)
- PROC (protein C, inactivator of coagulation factors Va and VIIIa): implicated, IDA PMID:24189967
- ESR1 (estrogen receptor 1): implicated via orthology, IEA based on Esr1 (Rno)
- GCM2 (GCM transcription factor 2): implicated via orthology, IEA based on gcm (Dme)

Associated genes: implicated, IAGP (5):
PABPC1L MEI1 TUBA1C NLRP7 TUBA4A

Further genes annotated to more specific terms (190):
ACR, ACTL7A, ACTL9, ADAMTS16, ADGRG2, AGFG1, AK7, AK9, AKAP3, ARL2BP, ARMC12, ARMC2, ATG4D, AURKC, BCKDK, BRDT, BSCL2, C14orf39, CABYR, CAPZA3, CATIP, CATSPER1, CATSPERT, CCDC146, CCDC157,
CCDC159, CCDC188, CCDC34, CCDC62, CCIN, CDC34, CDC42BPA, CDC42BPB, CDC42BPG, CENPA, CEP112, CFAP206, CFAP221, CFAP251, CFAP43, CFAP44, CFAP45, CFAP47, CFAP52, CFAP54, CFAP57, CFAP58, CFAP61, CFAP65, CFAP69,
CFAP70, CFAP91, CFTR, CLDN2, CNOT7, CNTROB, CSNK2A2, CT55, CYLC1, DDX3X, DDX3Y, DMC1, DMRT2, DNAAF5, DNAH1, DNAH10, DNAH12, DNAH17, DNAH2, DNAH8, DNALI1, DNHD1, DPY19L2, DRC1, DRC5,
DYNLT2B, DZIP1, ERCC1, ESRRA, ESRRB, ESRRG, FANCM, FAS, FBXO43, FKBP6, FSHB, FSIP2, GCNA, GGN, GOPC, GPX3, HNRNPL, HSP90B1, HSP90B2P, IFT74, IQCN, ISYNA1, KASH5, KCNU1, KIT,
KLHL10, LRRC23, M1AP, MAST4, MEIOB, MLX, MNS1, MOV10L1, MSH4, MSH5, MTHFR, NANOS1, NDST1, NDST2, NDST3, NDST4, NR5A1, NUP210L, NUPR1, PDHA2, PLAU, PLCZ1, PMFBP1, PNLDC1, POC1B,
PPP2R3C, PPP4C, PTPRD, PTPRF, PTPRS, QRICH2, RBBP4, RBBP7, RNF114, RNF212, RNF212B, RPL10L, SART3, SCAPER, SCNN1A, SEPTIN12, SEPTIN4, SHOC1, SLC26A8, SLC6A14, SMAD1, SNRPA1, SOHLH1, SPACA1, SPAG17,
SPATA16, SPATA20, SPATA22, SPEF2, SPINK2, SRSF6, SSX1, STAG3, STK33, SUN5, SYCE1, SYCP2, SYCP3, TAF4B, TAF7, TAF7L, TDRD9, TDRKH, TEKT3, TERB1, TERB2, TEX11, TEX14, TEX15, TSGA10,
TTC21A, TTC29, TXNDC8, UBE2G1, UBE2R2, USP26, USP9Y, WDR19, XRCC2, YIPF5, YIPF7, ZMYND15, ZNF622, ZPBP, ZSWIM7

Disease: infertility
A reduced or absent capacity to reproduce.
Identifier: DOID:5223
Synonyms: male and female infertility; reproductive sterility; sterility; sub-fertility; subfertility
Parent terms: is a female reproductive system disease; is a male reproductive system disease
Child terms with annotated genes: male infertility (191)
